Organism: Homo sapiens
Source: Enrichr library TISSUES Curated 2025
Set type: genes or proteins expressed in a tissue or cell type
Resource: https://tissues.jensenlab.org/Search

Genes (1217):
HMGN3, PRKCZ, RPP21, FGD6, RPH3A, SYT12, TMSB4Y, TFE3, HPCA, CAMTA2, PHLPP1, THRA, APLN, NFASC, GALNTL6, PIP5K1A, PLPP6, SNAP25, LRRC49, KCNF1, GRIA1, TSC2, ABLIM2, NR1D2, ALPL,
TCERG1L, RPRD1B, DOK6, HEATR5A, CHRNA4, MAGEE2, NELL2, SF3B6, TMEM128, SMOX, CPNE8, HSPBP1, IFIT5, ID3, PCDHGA5, WWC3, CYP7B1, BRK1, NDUFB6, INTU, CCNO, TSPYL2, HTR4, DDX41, REPS2,
LIMA1, GCLC, DENND1A, PRKAR1B, COPB1, UNC5B, NPY2R, CARM1, ID2, PHC3, RPE65, SLC30A8, HAAO, CACNB1, PTPRR, GNG7, KDSR, SETX, PPIH, PTGES3L-AARSD1, HACE1, PGBD2, TOR1A, SGIP1, KIF19,
TMEM17, WDR49, PPP4R3B, PCDH17, GNA12, ATRNL1, SNRPF, SMARCE1, EGLN1, ZNF2, BEGAIN, CALB1, GSTK1, ERGIC1, NWD1, MAP7, SLC39A14, BCORL1, SH2D5, CCSER2, MTMR9, HAX1, ZNF721, SLC25A37, PARS2,
FUT8, KIF20B, ABCG4, DEF8, SPAG16, ITIH5, ETV4, MSL3, NDUFB7, DRC1, EIF1AX, PGPEP1, SOD2, SLC4A10, LMO3, ACVR2A, CAB39, CDK5RAP2, ELP3, PSD2, NIPA1, KLHL21, RNF208, MYRIP, ENC1,
AIFM2, RABAC1, CACNA1E, KIF1A, VXN, PIRT, PHF14, MAP1LC3A, ACTR3B, BTBD7, RBM26, LRRC4C, MB21D2, ZCCHC9, ZNF354B, WSB1, TDRD7, MPP7, EMX2, BAIAP3, IFRD1, ING5, TPM1, SLC3A1, PCYT1B,
OPALIN, LDLRAD2, ERLN, NPY5R, DNAL1, RANBP2, ARHGAP21, JMJD1C, ZNF41, IWS1, BMPER, BCKDHB, VAMP7, KALRN, FRMPD4, ICE1, FLYWCH1, CERS1, BUB1B-PAK6, GMNN, KCNH8, NIM1K, NEK6, SULT4A1, ZNF138,
IMPA1, RAN, CCNDBP1, ELMOD1, ANK3, NDUFS3, TMEM108, SEPTIN2, TAGLN3, PLPPR2, ELAC2, SERPINA3, SLC16A3, OTUD5, STXBP6, C1QTNF9, ADAR, STK25, ACHE, HCFC2, DPP6, TPD52, NPTX1, SEPTIN4, MAPRE2,
SPOCK2, RAPGEF4, RAB27B, RPF1, SIAE, ZMYND11, AGTPBP1, SVOP, RASGRF2, GOLT1B, FAAP20, ARHGEF3, SLC22A15, ZNF322, ACLY, FYTTD1, SLC6A17, DMTN, SEMA5B, RAP2A, CHML, RNASEK, FABP3, NLK, ADCYAP1R1,
PCDHA4, POGLUT1, FZR1, CACNA1C, PGM1, TDRKH, ZC3H15, CDK5R2, MOSPD2, PHIP, PREX1, AHCYL2, UPRT, FLRT1, VWA8, RGS4, TPGS2, KLF10, ZNF346, SUMO1, PDPR, ZC3H6, FAXDC2, NCEH1, ABR,
CNOT12, HEATR5B, ATOSA, ITM2C, NKPD1, ELOVL7, CINP, DDX17, SLCO2B1, CRHR1, SDHC, WSB2, LRTM1, NQO1, TOX4, ZBTB33, KIAA0319L, KCNN1, APP, CNN3, UGT2A2, CLSTN1, GABRG1, MCF2L, ATXN7L3,
LZTS2, SCNN1D, OPCML, KLK6, TRPM3, DHX29, UBAP1, COLEC11, DDX23, MSTO1, MFAP3L, ABCB8, NFKB1, KCNE4, JADE1, SYT3, ADH7, MTURN, MYBBP1A, SLC7A10, STRIP1, ATG2A, ARMC6, SKIDA1, HERC6,
RBM11, LRRC4B, CNIH4, MATR3, SLC4A8, CTXN2, SLC38A1, SIAH3, RGS18, SYT1, SLC26A4, PRAG1, IFI16, CCDC88A, BMP8B, TNFAIP1, CTNNA1, MTREX, RTP5, ZNF211, PDE6B, SPHKAP, ABTB3, ZNF710, GPR61,
ENTREP2, PLD6, ACTR10, PDYN, SPIDR, TCAIM, FRAS1, ZNF611, MTRF1, FGF12, B3GALT2, CCT2, NUDT12, FRA10AC1, CKMT1B, CELF6, RDX, PTGS1, MAP3K5, RUNDC1, BTBD10, CLDND1, PCNX4, KLHL2, H2BC18,
YIPF1, BRF2, SASS6, CDIP1, FAM169A, AKAP13, ATP6V1B2, FAM20B, EIF3F, P4HTM, SETD3, CMKLR2, CES4A, SLC37A3, CD55, TENM2, KIF6, DEPDC4, CPE, LOXL1, SCN3B, MSRA, RNF13, MAP9, HTR3A,
NPAT, NUP93, SPTY2D1, SPSB3, OLIG2, TMTC3, THY1, NUDT3, ARHGEF28, MATCAP1, EEF1A2, TMEM214, HMGN4, DGCR6L, TMEM165, TVP23A, RHOT1, LINGO1, RAB26, ARID4B, ZC3H12B, TMEM144, CCAR2, NADK, ZDHHC8,
ABHD13, HECTD2, ZDHHC9, ATP10B, LMCD1, SLC6A7, ALDH7A1, HS6ST3, ZNF23, RRN3, SPOCK1, SLC25A29, TLK1, BLMH, CCDC3, CRHR2, PCDH20, ITGA3, UCK1, AMIGO1, GAL3ST4, MYO18A, RAP1B, MTMR7, BEST1,
CARNS1, ERCC6L2, MEIS3, ARHGEF9, AFTPH, SLC5A7, SRD5A1, ZSCAN18, HSP90AB1, GABARAP, CHRFAM7A, CNTN1, VEZT, ANKRD34A, DNAJA2, RXRA, SGK1, KLHL9, PDE8B, NMRK1, ZBTB18, TTC8, GEN1, DNAJC24, PUM1,
MOGS, PRKCB, BRF1, GTF3C3, XPO1, MAD1L1, ARL13B, GPR183, CD164, ARB2A, NSG2, SLC17A7, GSTM5, CNNM1, AP3S2, LHFPL6, ELAVL4, ORC4, HSDL2, PNPLA8, TESPA1, ZNF133, SYNDIG1, TRAFD1, MFSD8,
GPNMB, TNK2, KDELR2, ASAH2B, NDOR1, SHANK1, CPED1, KITLG, LAPTM4B, SNTG1, PCID2, TMEM255A, ATXN10, RAB14, CALCR, TLE5, GMFB, KDM2B, ADORA1, RRAGD, SEC23A, GIN1, GRIK4, NAPB, MKKS,
MEF2A, SLITRK3, ASPH, MBD6, ATP8A2, ZMIZ2, DRD5, ATP6V0A1, UCMA, P2RY13, PLEKHA5, NTRK2, SDCCAG8, KIF5A, KCNIP4, BDH2, FMNL2, AP3B2, AKAP7, ENTPD5, USP34, FAM181A, SAP18, TGFB1I1, ATG14,
GARS1, STOX1, USP43, SUSD1, ZNF180, AIF1L, GPT2, RNF20, PORCN, RRM2B, ENTPD6, ULK3, KCNJ13, RIMS2, LHFPL1, PHLPP2, ECHDC1, ZDBF2, EXT2, ALDH1L1, CEP44, PPFIA2, CREG2, ZNF839, RBM25,
CCNL2, GK5, NDRG4, GPBP1, GPR85, PPIL4, CGN, ARHGAP36, NHLRC1, CRELD1, PLCD3, KISS1R, PSMB5, MMGT1, DENND5A, PRICKLE4, PSD4, TANGO2, NDNF, ZNF260, FAM131B, CKMT1A, SH3BP5L, MFSD12, RMDN3,
DAOA, UBE2W, HDAC10, HERC3, PHACTR1, ANKS1B, ZNF506, KCNC2, IFT22, SPNS1, NT5M, CAMKK1, ZFP62, GNPDA1, ZNF600, DST, PTPN5, TPK1, ADD1, NEUROD6, ELOA, RGPD8, PARP9, LNX1, CBFA2T2,
CLCN6, PDE2A, DPP10, MYLK, HADHB, CA10, STUM, OR7A5, SCAMP5, RPN1, PPIL2, DDB1, FXYD6-FXYD2, ACAP3, PAFAH1B1, CNNM3, CMPK1, KLF12, AMZ2, DNAJA1, TMEM126B, SLC4A2, MAMLD1, MON2, RAD52,
ECPAS, SLF1, RSKR, TMEM223, DCLK1, PRMT9, GRIK5, L3MBTL2, KLK11, TMEM220, GABRA2, SETD5, GALR2, ZNF708, GRAMD2A, SLC2A3, RHPN2, EMC7, EHD3, ATP6V1A, SEPTIN3, ZNF664, EYA3, DOP1A, BLTP1,
ZNF620, SHISA5, RBBP6, RPL19, BBS10, HS6ST2, ANAPC4, CLTA, H2BC11, USP21, NUAK1, CTNNA2, CHTOP, RGS3, MPP2, UBE2J2, PLPPR3, DNAJC5, YAF2, INPPL1, GON7, ENY2, DBNDD1, SCRN1, TIMM9,
KIF16B, ARV1, FAM234A, PRKCG, RNF111, LPIN1, CISD3, LRRC70, ERMP1, OLA1, ARHGEF7, ADRA1D, ZNF329, KLC4, TACO1, EML4, JAZF1, PAQR6, MAP7D1, PCSK2, RGL2, PHC2, FAM171B, KL, INO80C,
ATP13A2, TLR4, NCOA7, KCNH6, ZNF569, LONRF2, DBNDD2, NOL9, RANBP10, RAB6B, CHD6, PCDH9, PRRG1, TOGARAM1, SUCLG2, ARMC2, NUP153, KIF1C, SLC4A3, GSKIP, LMBR1, TNS3, KCNH2, ARHGAP44, CAMKK2,
ARL8B, MYH11, SH3TC2, NDUFAF2, GRIA3, AGPAT5, NPL, PHF2, ARIH2, ASB8, MSANTD3-TMEFF1, SLC13A3, MRPL57, TAX1BP1, NELL1, TIGD6, IPO9, TMED10, QTRT1, RBM24, CASQ2, ZNF618, C2CD5, PGBD5, SLITRK1,
GSDME, HP1BP3, RNF170, LPCAT1, HOMER1, NARS1, PLEKHB1, CADPS, STMN4, ARFGAP2, ATOSB, NEIL2, SEC22C, ERBB3, GPR155, UBQLN2, MTCH2, SIRT5, FOXJ3, PPP3CA, NEGR1, SLC25A23, ARNT2, ING3, NXPH3,
TSSK1B, TMTC1, COX4I1, COMMD1, FAM234B, ZFP82, ADIPOR2, RCN3, PMCH, TRAF5, MECR, RPS6KC1, TBC1D2, RHOB, NRCAM, SEL1L3, SEC31A, PITHD1, MTHFD1, DAPK1, TMEM158, ASPHD2, ZNF662, FRS2, TAFA1,
RSPO3, GNA13, ASTE1, INTS3, PITPNM3, GTF2H1, NCKAP5, RSRP1, WFS1, LRRC7, SLCO4A1, IL34, COMMD5, USP12, TIPE3, NXPE3, EXTL2, ENOPH1, KCNN2, MRO, RIPOR1, SLC6A8, TNRC6B, RNF103-CHMP3, PI4K2A,
SESN2, DNAH6, PPP2R5C, SNN, KIZ, AARSD1, AGBL4, SYNGAP1, CAPN15, TMEM132C, SKAP2, R3HDM1, RIC3, TRMT10B, CSAD, TMEM132D, ATP6V1H, ATP13A4, TMEM41B, FBXL4, ACOT7, MYBPC1, RFC5, MXI1, TBCEL,
MRPL50, COPS3, ELAVL3, ZNF212, TAFA2, EPHA4, NRG1, NDUFAB1, MIB1, LRPPRC, LEF1, SRPRA, MRAS, WWTR1, SYVN1, NOVA1, NRIP2, GPRIN1, MAT2B, CHN1, LSM2, FOLH1, LHFPL5, DGKH, PDE4DIP,
SYP, SLC35F1, ZFAND6, CDKL2, F8, CD99L2, RYR2, HPCAL4, GLRB, SHOC2, ENKUR, PLPPR4, AFDN, PHYHD1, CES5A, MRFAP1L1, ITGA6, SORD, MAP1S, SATB1, KIF22, PPM1K, PACSIN1, LGALS8, SLC1A4,
LPAR1, BCAS1, CMTM8, UBA6, LRRC56, FRMD4A, PLS3, ATOH8, LSM4, WDR36, HS6ST1, ADGRV1, CRHBP, LARP6, GAPT, BLTP2, ADCY2, GSN, PARG, EXD1, CX3CR1, ADGRA2, SLCO1C1, GPHN, PEX5L,
PEMT, CAPZA2, SOAT2, PTPDC1, RNF207, CYCS, TBC1D1, NT5DC1, CHIC1, DPYSL5, LSR, BCLAF3, CDK18, SMIM8, FRMPD2, SH3D19, SLC16A12, D2HGDH, GPR17, ASIC2, KCNT1, PPME1, RAB24, PDLIM2, LDLR,
SLC60A1, LHX6, CMSS1, DCLK2, TMEM130, INSIG2, SMN2, ALDH4A1, C1QTNF9B, OSBPL8, PLEKHH1, FYRD1, ARHGAP33, NDUFS1, NT5C2, CORO2B, CRYL1, STIM2, PNMA5, MAPK9, ALDH18A1, ADORA2A, CUL9, HBS1L, PRDM10,
PTK2B, HEATR3, C2CD4C, LIMK1, ACSF2, GNE, CLIP4, TPRG1L, CHMP5, SCYL1, TMIE, CREBZF, HADHA, PRUNE2, DPF1, ANKRD37, UBP1, IL13RA1, COX11, NANOS3, SLC35E3, CDC50A, RUFY2, ARPP19, MTNR1A,
ZNF540, CCN3, KIF13B, TIMM44, PPM1F, NFIB, STYK1, HLF, CTNNB1, COX7A2, P2RY12, EXD2, TAFA5, ZNF649, HM13, IFT80, PPP1R9B, IFNGR1, STKLD1, USP54, N4BP3, DNAAF5, PPM1E, TAMM41, JMJD7,
PRDX2, UBE2E1, PRAF2, KLF3, KLK8, DNM1L, EMC1, ESD, DDI2, PRKCD, FAM53B, CYFIP2, ACOT13, HEPN1, HOGA1, SPATA6L, ANKRD28, HYI, SGSM3, PEG3, CHRNA2, PLXNB3, MAGED4B, RICTOR, NISCH,
CPEB4, UIMC1, ABCG2, CBR1, VPS45, PACS2, ALDH6A1, PSMD9, OLFM3, PHKA2, FAIM2, PHACTR3, PIGT, PIP4K2A, SMC6, SYBU, CADM2, NSD2, TMEM273, MITD1, DRC8, PIAS1, PTPN7, ARG2, HSPA13,
SARAF, VTI1B, RPL28, MYCT1, ANO3, TMEM47, CHID1, LYPD6, MAML2, TEPSIN, CACNB4, KCNJ4, AKAP6, BEX2, SAMD9L, ARAP3, SEMA4F, NDRG2, C1QTNF8, CAPN5, PLXNA4, PRMT6, SLAIN1, FIP1L1, DTNA,
SMN1, SLC35F3, MLANA, STOM, TP53BP2, SETDB2, ATP6AP2, MLC1, CD47, NDUFAF4, DMAC2L, TTYH2, PELI3, LRRN3, PTER, RHOBTB3, PDE8A, PLCD1, RAB40B, LGI3, PPP2R2B, SP8, AAGAB, ZFP90, GARNL3,
EPB41L1, RNPS1, NEMP1, CLIC6, PDE4B, KCTD13, ZNF25, PLAAT3, FBXL5, TYW1B, SULT1A1, ELP5, LRTM2, TRAPPC14, PPP1R18, BRSK2, MYO16, NEK4, ANXA6, CALD1, GALNT2, BUD13, SYNPR, BRINP3, MAGED4,
FBXL15, VPS37C, PCP4, GTPBP10, CYP46A1, WTAP, SLC9D1, RASSF8, HTR2C, SLC7A8, ZMYND8, FBXW11, SERPINE2, PDIA6, PWWP3B, YWHAZ, HYDIN, OTUD6B, PKN1, BICRAL, DNER, CADM4, PAPLN, ARPP21, WEE1,
PHF24, XPC, ITPKB, EVA1C, VWA3B, STAU2, EIF2AK1, PPP2R5A, ATXN2L, FLII, KCNAB2, CCDC82, NPNT, MRAP2, PMS2, SLC11A2, ADRA1A, KCNAB1, PCDH10, PEBP1, LARS1, TMX1, ENTREP3, TCF7L2, STT3A,
GON4L, BTN3A1, KLHDC1, MRTFB, VPS8, CYP26B1, PYCR3, ZNF48, PRG2, CFAP91, HDX, EZH1, PHYHIPL, GDAP1L1, RAB18, EFS, TMPRSS4

Gene set: LIMBIC SYSTEM
